Organism: Homo sapiens
Source: Enrichr library TRANSFAC and JASPAR PWMs (part 1 of 4)
Set type: genes with a predicted binding motif of a transcription factor near the promoter
Resource: http://jaspar.genereg.net/html/DOWNLOAD/

Genes (9968):
A1BG-AS1, A4GNT, AAA1, AACSP1, AADAC, AADACL2, AADACL4, AADAT, AAGAB, AAMDC, AAR2, AARD, AARS1, AARS2, AATF, ABAT, ABCA1, ABCA10, ABCA12, ABCA13, ABCA17P, ABCA2, ABCA3, ABCA4, ABCA6,
ABCA7, ABCB5, ABCB8, ABCB9, ABCC10, ABCC11, ABCC13, ABCC5, ABCC6, ABCC6P1, ABCC6P2, ABCC8, ABCC9, ABCD1, ABCD2, ABCD3, ABCF1, ABCF2, ABCF3, ABCG1, ABCG2, ABCG5, ABCG8, ABHD10, ABHD15,
ABHD17B, ABHD4, ABI1, ABI3BP, ABITRAM, ABL2, ABLIM1, ABO, ABR, ABRACL, ABRAXAS1, ABRAXAS2, ABTB1, ABTB3, ACAA1, ACAD10, ACAD11, ACADL, ACADM, ACADVL, ACAN, ACAT1, ACBD3, ACBD4, ACBD5,
ACCS, ACCSL, ACE2, ACER3, ACIN1, ACKR1, ACKR4, ACKR5, ACO2, ACOT12, ACOT2, ACOT7, ACOT8, ACOT9, ACOXL, ACP7, ACR, ACSF3, ACSL3, ACSL4, ACSL5, ACSM1, ACSM2A, ACSM2B, ACSM3,
ACSM4, ACSM6, ACSS2, ACTBL2, ACTC1, ACTG1, ACTL10, ACTN1, ACTN3, ACTN4, ACTR1B, ACTR3B, ACTRT1, ACTRT2, ACTRT3, ACVR1, ACVR1B, ACVR1C, ACVR2A, ACVRL1, ACYP1, ACYP2, ADAD1, ADAD2, ADAM15,
ADAM2, ADAM21, ADAM21P1, ADAM23, ADAM32, ADAM7, ADAMDEC1, ADAMTS1, ADAMTS12, ADAMTS14, ADAMTS16, ADAMTS17, ADAMTS2, ADAMTS20, ADAMTS4, ADAMTS6, ADAMTSL2, ADAMTSL4, ADAMTSL5, ADAR, ADARB2-AS1, ADAT2, ADAT3, ADCK2, ADCK5,
ADCY10, ADCY4, ADCY6, ADCY9, ADCYAP1, ADCYAP1R1, ADD1, ADD3, ADGB, ADGRA3, ADGRB3, ADGRD2, ADGRE1, ADGRE2, ADGRE3, ADGRE5, ADGRF3, ADGRF4, ADGRG2, ADGRG3, ADGRG4, ADGRG7, ADGRL3, ADGRL4, ADH1A,
ADH4, ADH5, ADIPOR1, ADIPOR2, ADK, ADM2, ADM5, ADNP, ADPGK, ADPRH, ADPRHL1, ADPRM, ADRA1B, ADSS2, AEBP1, AEBP2, AFAP1, AFAP1L2, AFDN, AFF1, AFF2, AFF3, AFF4, AFG1L, AFG2A,
AFM, AFMID, AGAP1, AGAP11, AGAP2, AGAP2-AS1, AGAP4, AGAP5, AGAP9, AGBL1, AGBL3, AGFG1, AGGF1, AGL, AGMO, AGO1, AGO2, AGO3, AGPAT3, AGPAT5, AGPS, AGR2, AGT, AGTR2, AHCY,
AHCYL1, AHCYL2, AHDC1, AHI1-DT, AHNAK2, AHR, AHSA1, AHSA2P, AIF1L, AIFM1, AIFM3, AIG1, AIMP1, AIMP2, AIRE, AJAP1, AJM1, AJUBA, AK3, AK5, AK9, AKAP10, AKAP12, AKAP13, AKAP19,
AKAP3, AKAP4, AKAP6, AKAP7, AKAP8, AKAP8L, AKIRIN1, AKIRIN2, AKNA, AKR1B1, AKR1B10, AKR1C4, AKR1E2, AKR7A2, AKT1, AKT1S1, ALAS2, ALB, ALDH16A1, ALDH18A1, ALDH1A2, ALDH1A3, ALDH3B1, ALDH4A1, ALDH6A1,
ALDOB, ALG10, ALG10B, ALG11, ALG13, ALG14, ALG1L2, ALG2, ALG6, ALG8, ALG9, ALK, ALKAL1, ALKBH1, ALKBH3, ALKBH4, ALKBH5, ALKBH6, ALLC, ALOX12B, ALOX5AP, ALOXE3, ALPK3, ALPP, ALS2CL,
ALX3, ALX4, AMBN, AMBP, AMBRA1, AMELX, AMELY, AMER2, AMFR, AMIGO3, AMMECR1, AMMECR1L, AMN, AMN1, AMOT, AMOTL1, AMPD2, AMPD3, AMPH, AMTN, AMY2A, AMZ2, AMZ2P1, ANAPC1, ANAPC11,
ANAPC13, ANAPC15, ANAPC7, ANG, ANGPT2, ANGPTL1, ANGPTL7, ANK3, ANKAR, ANKEF1, ANKFY1, ANKLE1, ANKMY1, ANKMY2, ANKRA2, ANKRD12, ANKRD13A, ANKRD13B, ANKRD13C-DT, ANKRD2, ANKRD20A1, ANKRD20A2P, ANKRD20A3P, ANKRD20A4P, ANKRD26P1,
ANKRD28, ANKRD30BP2, ANKRD34B, ANKRD34C, ANKRD36, ANKRD36BP2, ANKRD40CL, ANKRD42, ANKRD52, ANKRD54, ANKRD55, ANKRD7, ANKRD9, ANKS1A, ANKS1B, ANKS3, ANKS4B, ANKZF1, ANO1, ANO2, ANO5, ANO6, ANP32E, ANTXR1, ANTXR2,
ANXA11, ANXA13, ANXA2, ANXA6, AP1AR, AP1B1, AP1G2, AP1S1, AP2A1, AP2B1, AP3M1, AP3S2, AP4B1, AP4E1, AP4M1, AP4S1, AP5B1, AP5M1, AP5Z1, APAF1, APBA2, APBB2, APBB3, APC, APCS,
APEX1, APEX2, APH1A, APOA1, APOBEC2, APOBEC3C, APOBEC3F, APOBEC3G, APOBEC3H, APOBEC4, APOC1, APOC1P1, APOC3, APOE, APOL2, APOL3, APOO, APP, APPL1, APRG1, APTX, AQP11, AQP4, AQP6, AQP7,
AQP7P1, AQR, AR, ARAP1, ARAP2, AREL1, ARF1, ARF2P, ARF3, ARF5, ARFGAP3, ARFGEF1, ARFIP1, ARG1, ARHGAP11A, ARHGAP11B, ARHGAP12, ARHGAP15, ARHGAP19, ARHGAP19-SLIT1, ARHGAP23, ARHGAP25, ARHGAP26, ARHGAP27, ARHGAP32,
ARHGAP33, ARHGAP35, ARHGAP39, ARHGAP5, ARHGAP5-AS1, ARHGAP6, ARHGAP8, ARHGAP9, ARHGDIB, ARHGEF10, ARHGEF10L, ARHGEF11, ARHGEF15, ARHGEF18, ARHGEF19, ARHGEF2, ARHGEF3, ARHGEF33, ARHGEF39, ARHGEF4, ARHGEF6, ARHGEF7, ARHGEF9, ARL1, ARL10,
ARL13B, ARL16, ARL17A, ARL17B, ARL2BP, ARL3, ARL4A, ARL4C, ARL6, ARL6IP1, ARL6IP4, ARL6IP5, ARL6IP6, ARLN, ARMC10, ARMC12, ARMC8, ARMCX1, ARMCX2, ARMCX5, ARMCX5-GPRASP2, ARMH1, ARNT2, ARPC2, ARPC4,
ARPC4-TTLL3, ARPP21, ARR3, ARRDC1-AS1, ARRDC2, ARSA, ARSF, ARSJ, ART1, ART3, ART4, ARTN, ARV1, ASAH1, ASAH2, ASAP1, ASAP3, ASB10, ASB11, ASB12, ASB13, ASB15, ASB2, ASB3, ASB9,
ASCC3, ASF1A, ASH1L, ASIC1, ASIC3, ASIC5, ASIP, ASL, ASMT, ASMTL, ASNS, ASPA, ASPDH, ASPH, ASPHD1, ASPRV1, ASTE1, ASTN1, ASTN2, ASXL1, ASXL3, ASZ1, ATAD1, ATAD2, ATAD3B,
ATAD3C, ATAT1, ATCAY, ATF5, ATF7IP, ATG101, ATG13, ATG16L2, ATG2A, ATG9A, ATG9B, ATIC, ATN1, ATOSA, ATOSB, ATP10A, ATP10D, ATP11AUN, ATP11C, ATP13A3, ATP13A4, ATP13A5, ATP1A1, ATP1A3, ATP1A4,
ATP1B3, ATP2B1, ATP2B2, ATP2B4, ATP2C1, ATP5F1B, ATP5F1D, ATP5F1E, ATP5F1EP2, ATP5MC3, ATP5MF, ATP5MF-PTCD1, ATP5MG, ATP5MJ, ATP5PB, ATP5PF, ATP6AP1L, ATP6V0A4, ATP6V0B, ATP6V0D2, ATP6V1A, ATP6V1B1, ATP6V1C2, ATP6V1E1, ATP6V1F,
ATP6V1G1, ATP6V1G2-DDX39B, ATP6V1H, ATP8A1, ATP8A2, ATP8B1, ATP8B2, ATP8B3, ATP8B5P, ATP9A, ATP9B, ATPAF1, ATPAF2, ATPSCKMT, ATRIP, ATRNL1, ATRX, ATXN1L, ATXN2L, ATXN3, ATXN3L, AUH, AUNIP, AUP1, AURKA,
AURKAIP1, AURKB, AURKC, AVL9, AWAT1, AXDND1, AXIN1, AZGP1, AZGP1P1, AZIN2, B3GALNT1, B3GALT1, B3GALT2, B3GALT4, B3GALT5, B3GALT5-AS1, B3GAT1, B3GNT4, B3GNT5, B3GNT6, B3GNT7, B4GALNT2, B4GALNT3, B4GALT1, B4GALT2,
B4GALT3, B4GALT5, BAALC, BAAT, BABAM2, BACE1, BACE2, BACH1, BACH2, BAD, BAG2, BAG4, BAG6, BAIAP2L1, BANF2, BANK1, BANP, BARHL2, BARX1, BASP1, BASP1-AS1, BASP1P1, BAX, BAZ1A, BAZ2A,
BAZ2B, BBIP1, BBOF1, BBOX1, BBS2, BBS5, BBS9, BCAN, BCAP29, BCAR1, BCAR3, BCAR4, BCAS1, BCAS3, BCCIP, BCHE, BCKDHA, BCL11B, BCL2L10, BCL2L14, BCL6, BCL6B, BCL7B, BCL9L, BCO2,
BCORL1, BCRP2, BCRP3, BCYRN1, BDH2, BDKRB2, BDNF, BDNF-AS, BEAN1, BEND2, BEND3, BEND4, BEND5, BEND6, BEND7, BEST1, BEST2, BET1, BEX1, BEX2, BEX5, BFSP2, BGLAP, BHMT2, BICC1,
BICD1, BICDL1, BICDL3P, BICRA, BICRAL, BIN1, BIN3, BIN3-IT1, BIRC2, BIRC8, BLCAP, BLM, BLMH, BLOC1S1, BLOC1S1-RDH5, BLOC1S2, BLOC1S6, BLTP2, BLTP3B, BLVRA, BLVRB, BLZF1, BMAL1, BMERB1, BMF,
BMP1, BMP15, BMP2K, BMP3, BMP6, BMP8A, BMP8B, BMPER, BMPR1A, BMS1P1, BMX, BNC1, BNC2, BNIP3L, BNIPL, BOD1, BOD1L1, BOK-AS1, BOLA1, BOLA2, BOLA2B, BOLL, BOP1, BORCS8-MEF2B, BPESC1,
BPI, BPIFA1, BPIFA2, BPIFC, BPNT2, BPY2, BPY2B, BPY2C, BRAF, BRCA1, BRCC3, BRD2, BRD4, BRD8, BRDT, BRF1, BRINP2, BRINP3, BRIP1, BRIX1, BRS3, BRSK1, BRSK2, BRWD1-AS1, BSCL2,
BSG, BSN, BSND, BST1, BSX, BTAF1, BTBD18, BTBD3, BTBD9, BTF3, BTF3P11, BTG4, BTN1A1, BTN2A1, BTN2A3P, BTN3A2, BTNL2, BTNL3, BTNL8, BTNL9, BTRC, BUB3, BUD23, BYSL, BZW1,
C10orf105, C10orf55, C10orf62, C10orf88, C10orf90, C11orf16, C11orf24, C11orf40, C11orf42, C11orf58, C11orf96, C12orf56, C12orf60, C12orf71, C12orf75, C12orf76, C15orf32, C15orf62, C16orf54, C16orf78, C16orf86, C17orf100, C18orf54, C18orf63, C19orf18,
C19orf48P, C19orf73, C1GALT1, C1GALT1C1, C1orf105, C1orf116, C1orf122, C1orf141, C1orf162, C1orf174, C1orf210, C1orf220, C1orf226, C1orf35, C1orf53, C1orf54, C1orf74, C1QA, C1QB, C1QBP, C1QC, C1QL3, C1QTNF1, C1QTNF7, C1QTNF9,
C1R, C1RL, C1S, C2, C20orf141, C20orf144, C20orf96, C21orf58, C21orf91, C22orf23, C2CD2, C2CD4B, C2orf15, C2orf69, C2orf76, C2orf80, C3, C3AR1, C3orf38, C3orf49, C3orf70, C3orf85, C3P1, C4A, C4B,
C4BPB, C4orf33, C4orf51, C5orf22, C5orf34, C5orf47, C5orf58, C6orf58, C6orf62, C7orf25, C7orf33, C7orf57, C8orf44, C8orf44-SGK3, C8orf74, C8orf76, C9orf153, C9orf78, CA1, CA10, CA12, CA13, CA5A, CA5B, CA5BP1,
CA6, CA7, CA9, CAB39L, CABLES1, CABP1, CABP5, CABP7, CABS1, CABYR, CACNA1A, CACNA1D, CACNA1H, CACNA1S, CACNA2D1, CACNA2D2, CACNB1, CACNB2, CACNB4, CACNG2, CACNG3, CACNG4, CACNG6, CACNG7, CACUL1,
CACYBP, CADM1, CADM2, CADM3, CADM4, CADPS, CADPS2, CALB1, CALCA, CALCOCO1, CALCOCO2, CALD1, CALHM2, CALHM3, CALHM4, CALHM5, CALHM6, CALM1, CALM2, CALML4, CALN1, CALY, CAMK1, CAMK1D, CAMK2A,
CAMK2B, CAMK2N1, CAMKK1, CAMKK2, CAMSAP1, CAMSAP3, CAMTA1, CANT1, CANX, CAP1, CAP2, CAPN1, CAPN10, CAPN12, CAPN3, CAPN6, CAPN8, CAPN9, CAPSL, CARD10, CARD11, CARD14, CARD6, CARD8, CARHSP1,
CARINH, CARM1, CARMIL1, CARS1, CARTPT, CASC16, CASC3, CASD1, CASKIN1, CASP12, CASP14, CASP2, CASP4, CASP5, CASP6, CASP8, CASP9, CASQ1, CASQ2, CASS4, CAST, CASTOR1, CASTOR3P, CASZ1, CATSPER2,
CATSPER2P1, CATSPER3, CATSPER4, CATSPERD, CATSPERG, CATSPERQ, CAV1, CAV3, CAVIN1, CAVIN3, CAVIN4, CBFA2T2, CBL, CBLB, CBLIF, CBLN2, CBLN3, CBR1, CBS, CBX2, CBX3, CBX5, CBX6, CBX7, CBX8,
CBY2, CC2D1A, CC2D2A, CC2D2B, CCBE1, CCDC102A, CCDC102B, CCDC110, CCDC121, CCDC122, CCDC124, CCDC13, CCDC134, CCDC136, CCDC138, CCDC14, CCDC144A, CCDC144NL, CCDC149, CCDC150, CCDC152, CCDC157, CCDC159, CCDC162P, CCDC167,
CCDC169, CCDC169-SOHLH2, CCDC17, CCDC170, CCDC171, CCDC172, CCDC177, CCDC18, CCDC180, CCDC181, CCDC184, CCDC186, CCDC190, CCDC196, CCDC197, CCDC198, CCDC22, CCDC24, CCDC3, CCDC33, CCDC34, CCDC42, CCDC47, CCDC50, CCDC54,
CCDC59, CCDC60, CCDC62, CCDC63, CCDC66, CCDC68, CCDC7, CCDC71, CCDC71L, CCDC74A, CCDC74B, CCDC80, CCDC85A, CCDC88C, CCDC91, CCDC92, CCER1, CCHCR1, CCKBR, CCL1, CCL13, CCL14, CCL14-CCL15, CCL15, CCL17,
CCL18, CCL19, CCL21, CCL23, CCL28, CCL3L1, CCL3L3, CCL4, CCL4L1, CCL4L2, CCL8, CCN2, CCN4, CCN6, CCNA1, CCNB1IP1, CCNB2, CCND2, CCND3, CCNDBP1, CCNE1, CCNF, CCNG2, CCNH, CCNI,
CCNJL, CCNL1, CCNO, CCPG1, CCR1, CCR4, CCR6, CCR7, CCS, CCT2, CCT3, CD101, CD14, CD160, CD163, CD163L1, CD19, CD1A, CD1D, CD1E, CD2, CD200, CD207, CD209, CD22,
CD226, CD247, CD248, CD27, CD274, CD2AP, CD2BP2, CD300E, CD300LD, CD33, CD34, CD36, CD38, CD3D, CD3E, CD3G, CD4, CD40, CD46, CD47, CD5, CD53, CD58, CD59, CD7,
CD79A, CD79B, CD80, CD81, CD82, CD84, CD86, CD96, CD99P1, CDADC1, CDC14B, CDC16, CDC20B, CDC25B, CDC25C, CDC27, CDC37, CDC37L1, CDC40, CDC42BPB, CDC42BPG, CDC42SE1, CDC50CP, CDC5L, CDC7,
CDC73, CDCA2, CDCA5, CDCA7, CDCA7L, CDCP2, CDH10, CDH12, CDH13, CDH16, CDH17, CDH20, CDH23, CDH26, CDH3, CDH5, CDH7, CDH8, CDH9, CDHR2, CDHR3, CDIN1, CDIP1, CDIPT, CDK1,
CDK10, CDK12, CDK13, CDK15, CDK16, CDK17, CDK18, CDK19, CDK2, CDK20, CDK2AP1, CDK3, CDK5, CDK5RAP2, CDK5RAP3, CDK7, CDK8, CDKAL1, CDKL3, CDKN2A, CDKN2AIP, CDKN2B, CDKN2B-AS1, CDKN2C, CDKN2D,
CDO1, CDPF1, CDR1, CDR2L, CDRT15, CDRT7, CDS1, CDSN, CDX1, CDY1, CDY1B, CDY2A, CDY2B, CDYL, CDYL2, CEACAM19, CEACAM20, CEACAM3, CEACAM5, CEBPE, CECR2, CELA2A, CELA3B, CELF2, CELF3,
CELF4, CELP, CELSR2, CEMIP2, CENPB, CENPBD1P, CENPC, CENPE, CENPH, CENPI, CENPL, CENPO, CENPP, CENPS, CENPS-CORT, CENPVL1, CENPW, CEP104, CEP112, CEP126, CEP15, CEP192, CEP290, CEP295, CEP44,
CEP57L1, CEP68, CEP70, CEP78, CEP83, CEP85L, CEP89, CEP95, CEP97, CER1, CERCAM, CERK, CERKL, CERS3, CERS6, CERT1, CES1, CES1P2, CES3, CES5A, CETN1, CETN3, CFAP126, CFAP161, CFAP184,
CFAP20, CFAP206, CFAP20DC, CFAP221, CFAP263, CFAP276, CFAP36, CFAP410, CFAP44, CFAP45, CFAP46, CFAP47, CFAP57, CFAP65, CFAP90, CFAP97, CFC1B, CFHR3, CFHR5, CFI, CFL2, CFLAR, CFP, CFTR, CGGBP1,
CH25H, CHAC1, CHAC2, CHAT, CHCHD3, CHCHD4, CHCHD6, CHCHD7, CHD1, CHD1L, CHD3, CHD4, CHD5, CHD8, CHDH, CHEK1, CHEK2, CHFR, CHGA, CHGB, CHI3L1, CHI3L2, CHIA, CHIC1, CHIT1,
CHL1, CHMP2A, CHMP2B, CHMP4B, CHMP5, CHN1, CHN2, CHODL, CHP2, CHPF2, CHPT1, CHRAC1, CHRDL1, CHRDL2, CHRM2, CHRM4, CHRM5, CHRNA10, CHRNA5, CHRNA6, CHRNB3, CHRNB4, CHRNE, CHST1, CHST10,
CHST11, CHST13, CHST4, CHST9, CHSY1, CHTF8, CHTOP, CIAO1, CIAO2A, CIAPIN1, CIART, CIB1, CIB2, CIB3, CIB4, CIC, CIDEA, CIDEB, CIDEC, CILK1, CIMIP5, CIMIP6, CINP, CIP2A, CISD2,
CISD3, CITED1, CITED4, CIZ1, CKAP4, CKAP5, CLASP1, CLBA1, CLC, CLCA1, CLCN3, CLCN4, CLCN6, CLCNKA, CLDN10, CLDN11, CLDN12, CLDN14, CLDN15, CLDN17, CLDN19, CLDN23, CLDN25, CLDN3, CLDN8,
CLDN9, CLDND2, CLEC12A, CLEC12B, CLEC14A, CLEC18C, CLEC2A, CLEC2D, CLEC3A, CLEC3B, CLEC4A, CLEC4C, CLEC4G, CLEC4M, CLEC5A, CLEC6A, CLEC7A, CLEC9A, CLIC1, CLIC2, CLIC5, CLINT1, CLIP1, CLIP3, CLK3,
CLK4, CLLU1, CLLU1-AS1, CLMB, CLMN, CLN3, CLN6, CLOCK, CLP1, CLPP, CLPS, CLPSL1, CLPTM1L, CLRN1, CLRN1-AS1, CLRN2, CLRN3, CLSTN3, CLTA, CLTB, CLTC, CLVS2, CLXN, CMAHP, CMC1,
CMC2, CMPK1, CMPK2, CMSS1, CMTM1, CMTM3, CMTM5, CMTM7, CMTM8, CMTR2, CMYA5, CNBD1, CNFN, CNGA2, CNGB1, CNIH1, CNIH4, CNKSR3, CNN1, CNNM2, CNNM3, CNOT2, CNOT6, CNOT9, CNPY1,
CNPY4, CNR1, CNR2, CNTN3, CNTN5, CNTNAP1, CNTNAP4, CNTROB, COA1, COA3, COA4, COA5, COA7, COA8, COG5, COG6, COG7, COG8, COIL, COL10A1, COL11A1, COL13A1, COL14A1, COL16A1, COL18A1-AS1,
COL19A1, COL22A1, COL24A1, COL25A1, COL26A1, COL28A1, COL4A1, COL4A2, COL4A3, COL4A6, COL5A1, COL6A3, COL6A4P1, COL6A5, COL8A2, COL9A1, COLEC12, COLGALT1, COLGALT2, COLQ, COMMD10, COMMD5, COPB1, COPG1, COPRS,
COPS4, COPS5, COPS7A, COPZ1, COPZ2, COQ10A, COQ7, COQ8B, CORO1B, CORO2A, CORO2B, COX10, COX11, COX16, COX17, COX4I1, COX6A1, COX6B1, COX7A2, COX7A2L, COX7C, COX8C, CPA5, CPAMD8, CPB1,
CPB2, CPED1, CPLANE1, CPLANE2, CPLX2, CPLX3, CPN1, CPNE2, CPNE3, CPNE4, CPPED1, CPQ, CPS1, CPSF3, CPSF6, CPSF7, CPXM1, CR2, CRABP1, CRABP2, CRACD, CRACR2A, CRAMP1, CRB3, CRBN,
CRCP, CREB3L2, CREB3L4, CREB5, CREBBP, CREBL2, CRELD2, CREM, CRHR1, CRHR2, CRIM1, CRIP1, CRIPAK, CRIPTO3, CRISP1, CRISP3, CRLF1, CRLF2, CRLS1, CRMA, CRMP1, CRNN, CROT, CRP, CRPPA,
CRTAP, CRY1, CRY2, CRYAA, CRYAB, CRYBA1, CRYBA2, CRYBB2, CRYBB3, CRYBG1, CRYBG2, CRYGC, CRYL1, CRYM, CRYZ, CRYZL1, CS, CSAD, CSAG3, CSDE1, CSE1L, CSF2RA, CSGALNACT1, CSGALNACT2, CSK,
CSKMT, CSMD1, CSN1S1, CSN1S2BP, CSN2, CSN3, CSNK1A1, CSNK1D, CSNK1G1, CSNK1G2-AS1, CSNK2A1, CSNK2A2, CSPG4, CSRNP1, CSRNP2, CSRP1, CSRP2, CSRP3, CST13P, CST6, CST7, CST8, CST9, CST9L, CSTB,
CSTF2T, CT47A1, CT47A6, CT55, CT62, CT83, CTAG1A, CTAG1B, CTAGE6, CTAGE9, CTBP2, CTCF, CTDNEP1, CTDP1, CTDSP2, CTDSPL2, CTH, CTHRC1, CTIF, CTNNAL1, CTNNBIP1, CTNNBL1, CTNND2, CTPS1, CTPS2,
CTR9, CTRB1, CTRC, CTSC, CTSD, CTSE, CTSK, CTSL, CTSLP2, CTSO, CTSV, CTSZ, CTTNBP2NL, CTXN1, CTXN3, CUEDC1, CUL1, CUL2, CUL4A, CUL7, CUTA, CUTC, CUX1, CUX2, CWC22,
CWC25, CWC27, CWF19L1, CWF19L2, CWH43, CX3CR1, CXADR, CXADRP3, CXCL1, CXCL11, CXCL13, CXCL14, CXCL16, CXCL17, CXCL2, CXCL6, CXCL8, CXCR2P1, CXCR4, CXCR6, CXorf58, CXorf66, CXXC1P1, CXXC5, CYB5A,
CYB5B, CYB5D1, CYB5R2, CYB5R3, CYB5R5, CYBA, CYBB, CYBC1, CYBRD1, CYC1, CYFIP1, CYFIP2, CYGB, CYLC1, CYLC2, CYLD, CYP11B1, CYP11B2, CYP1A1, CYP20A1, CYP21A2, CYP26A1, CYP26B1, CYP27A1, CYP2A13,
CYP2A6, CYP2B6, CYP2E1, CYP2J2, CYP2R1, CYP2U1, CYP2W1, CYP3A4, CYP3A43, CYP3A7, CYP4A11, CYP4A22, CYP4B1, CYP4F2, CYP4F22, CYP4F24P, CYP4Z1, CYP51A1, CYP7A1, CYRIA, CYRIB, CYSLTR1, CYSLTR2, CYSTM1, CYTH1,
CYTH2, CYTH3, CYTH4, CYTIP, CYTL1, DAAM1, DAB1, DAB2, DAB2IP, DACH2, DACT1, DAD1, DAGLB, DAP, DAP3, DAPK2, DARS2, DAXX, DAZ1, DAZ2, DAZ3, DAZ4, DAZAP1, DAZAP2, DAZL,
DBI, DBN1, DBNDD2, DBX2, DCAF12, DCAF15, DCAF17, DCAF4, DCAF5, DCAF6, DCAF7, DCAF8, DCAF8L1, DCAKD, DCBLD1, DCC, DCD, DCDC1, DCDC2B, DCHS1, DCLK1, DCLK2, DCLRE1C, DCN, DCP1B,
DCP2, DCPH1, DCST1, DCSTAMP, DCT, DCTN1, DCTN2, DCTN5, DCTN6, DCUN1D1, DCUN1D3, DCUN1D5, DCX, DDC, DDHD1, DDHD2, DDI2, DDIT4L, DDN, DDOST, DDR1, DDR2, DDRGK1, DDT, DDTL,
DDX11L2, DDX20, DDX23, DDX24, DDX27, DDX31, DDX39B, DDX3X, DDX3Y, DDX4, DDX41, DDX42, DDX46, DDX47, DDX5, DDX50, DDX53, DDX54, DDX55, DDX56, DDX59, DDX60, DDX60L, DECR1, DEFA1,
DEFA1B, DEFA3, DEFA4, DEFA6, DEFB104A, DEFB104B, DEFB105A, DEFB105B, DEFB106A, DEFB106B, DEFB107A, DEFB107B, DEFB109A, DEFB109B, DEFB112, DEFB114, DEFB115, DEFB122, DEFB124, DEFB126, DEFB127, DEFB131A, DEFB133, DEFB136, DEGS2,
DELEC1, DEMA1, DENND10, DENND10P1, DENND1A, DENND1B, DENND1C, DENND2A, DENND2D, DENND3, DENND4C, DEPDC1, DEPDC5, DES, DESI2, DFFA, DGAT2L6, DGCR11, DGCR5, DGCR6L, DGCR8, DGKA, DGKD, DGKE, DGKH,
DGKI, DGKQ, DGKZ, DGLUCY, DHDH, DHH, DHODH, DHRS12, DHRS13, DHRS4-AS1, DHRS4L1, DHRS4L2, DHRS7, DHRS7B, DHRS7C, DHRS9, DHX16, DHX29, DHX32, DHX33, DHX37, DIAPH1, DIAPH2, DIAPH3, DICER1,
DIDO1, DIMT1, DIP2A, DIP2B, DIP2C, DIP2C-AS1, DIPK1C, DIPK2A, DIPK2B, DIRAS2, DIRAS3, DIRC3, DIS3, DIS3L, DISC1, DISP1, DISP3, DIXDC1, DKC1, DKFZp434L192, DKK2, DKK3, DLC1, DLEU1, DLG1,
DLG3, DLG4, DLG5, DLGAP3, DLK2, DLL1, DLL3, DLL4, DLX2, DLX4, DMAC1, DMAC2, DMAP1, DMBT1, DMBX1, DMC1, DMD, DMKN, DMRT2, DMRT3, DMRTA1, DMRTC1, DMRTC1B, DMRTC2, DMTF1,
DMTN, DMWD, DMXL1, DNA2, DNAAF1, DNAAF11, DNAAF2, DNAAF4-CCPG1, DNAAF5, DNAH1, DNAH10, DNAH12, DNAH9, DNAI3, DNAJA3, DNAJA4, DNAJB13, DNAJB14, DNAJB2, DNAJB4, DNAJB6, DNAJC11, DNAJC12, DNAJC13, DNAJC19,
DNAJC2, DNAJC21, DNAJC28, DNAJC3, DNAJC5, DNAJC7, DNAJC8, DNAJC9, DNAL4, DNASE1, DNASE1L1, DNASE1L3, DNASE2B, DNHD1, DNM3, DNMBP, DNMT3A, DNMT3L, DNTT, DNTTIP1, DNTTIP2, DOC2A, DOC2B, DOC2GP, DOCK10,
DOCK11, DOCK2, DOCK3, DOCK4, DOCK8, DOHH, DOK1, DOK3, DOK5, DOK6, DOP1B, DPEP1, DPEP2, DPF2, DPH2, DPH6, DPH7, DPM3, DPP10, DPP7, DPP8, DPPA2, DPRXP4, DPT, DPY19L2P4,
DPY19L3, DPY30, DPYSL2, DPYSL3, DQX1, DR1, DRAM2, DRC1, DRC10, DRC11, DRD1, DRD2, DRD3, DRG2, DRICH1, DRP2, DSC2, DSCR4, DSCR8, DSCR9, DSE, DSG2, DSG4, DSP, DSPP,
DST, DSTYK, DTD2, DTHD1, DTL, DTNA, DTNBP1, DTWD2, DTX2, DTX3, DTYMK, DUOXA2, DUS2, DUSP10, DUSP11, DUSP13B, DUSP14, DUSP15, DUSP16, DUSP22, DUSP23, DUSP3, DUSP5, DUSP9, DUT,
DUX4, DUX4L2, DUX4L3, DUX4L4, DUX4L5, DUX4L6, DUX4L7, DUX4L8, DVL2, DXO, DYDC1, DYNAP, DYNC1I2, DYNC1LI1, DYNC1LI2, DYNC2H1, DYNC2I2, DYNLT2B, DYRK1A, DYRK1B, DYRK3, DYRK4, DYSF, DZANK1, DZIP1,
DZIP1L, DZIP3, E2F1, E2F2, E2F3, E2F4, E2F5, EAF2, EBAG9, EBF1, EBF3, EBF4, EBNA1BP2, ECD, ECE1, ECE2, ECHDC1, ECHDC3, ECHS1, ECM1, ECSIT, ECT2L, EDA, EDA2R, EDC3,
EDDM3A, EDEM3, EDF1, EDIL3, EDRF1, EED, EEF1A1, EEF1A2, EEF1B2, EEF1E1, EEF1E1-BLOC1S5, EEF2K, EEF2KMT, EEIG1, EEIG2, EEPD1, EFCAB3, EFCAB5, EFCC1, EFEMP2, EFHC2, EFHD2, EFNA1, EFNA4, EFNA5,
EFNB2, EFNB3, EFS, EGF, EGFEM1P, EGFL8, EGFR, EGLN1, EGR1, EGR2, EGR3, EHBP1, EHD3, EHD4, EHMT1, EHMT2, EI24, EID2, EID3, EIF1AD, EIF1AX, EIF1AY, EIF1B, EIF2A, EIF2AK1,
EIF2AK3, EIF2AK4, EIF2B1, EIF2B2, EIF2B4, EIF2B5, EIF2D, EIF2S2, EIF2S3, EIF3A, EIF3B, EIF3C, EIF3CL, EIF3D, EIF3E, EIF3F, EIF3L, EIF3M, EIF4B, EIF4E, EIF4E1B, EIF4EBP3, EIF4ENIF1, EIF4G1, EIF4G2,
EIF4G3, EIF5A, EIF5AL1, EIF5B, EIF6, ELAC1, ELAC2, ELANE, ELAPOR2, ELAVL4, ELF1, ELF3, ELF4, ELF5, ELK4, ELMO1, ELMO2, ELMOD2, ELMOD3, ELN, ELOA2, ELOA3BP, ELOB, ELOC, ELOF1,
ELOVL2, ELOVL5, ELOVL6, ELOVL7, ELP1, ELP3, ELP6, EMBP1, EMC9, EMID1, EMILIN2, EMILIN3, EML2, EML3, EML4, EML5, EMX2OS, EN2, ENAH, ENC1, ENDOD1, ENDOU, ENG, ENGASE, ENHO,
ENKUR, ENO1, ENOPH1, ENOSF1, ENOX1, ENOX2, ENPEP, ENPP1, ENPP5, ENSA, ENTPD1, ENTPD2, ENTPD3, ENTPD4, ENTPD5, ENTPD6, ENTREP3, EOGT, EP300, EP400, EP400P1, EPB41L2, EPB41L4B, EPB41L5, EPCAM,
EPDR1, EPHA10, EPHA3, EPHA4, EPHA7, EPHB1, EPHX2, EPHX3, EPM2A, EPM2AIP1, EPN1, EPN3, EPO, EPOP, EPRS1, EPS15, EPS8, EPS8L2, EPSTI1, EPX, EQTN, ERAP1, ERBB2, ERBB3, ERBB4,
ERC2-IT1, ERCC1, ERCC3, ERCC6L, ERCC6L2, ERCC6L2-AS1, ERCC8, EREG, ERG28, ERGIC2, ERH, ERICH1, ERICH3, ERICH6B, ERLEC1, ERLIN1, ERMAP, ERMARD, ERN1, ERO1A, ERP27, ERP29, ERRFI1, ERVFRD-1, ERVV-1,
ESF1, ESM1, ESPL1, ESPN, ESR1, ESRP2, ESRRA, ESS2, ESYT3, ETAA1, ETFB, ETFRF1, ETHE1, ETS1, ETS2, ETV1, ETV2, ETV4, ETV5, EVA1A, EVA1B, EVA1C, EVC2, EVI2B, EVI5,
EVL, EVPLL, EVX1, EVX2, EWSAT1, EXD1, EXD3, EXO1, EXOC3, EXOC3-AS1, EXOC3L2, EXOC5, EXOC8, EXOG, EXOSC1, EXOSC4, EXT2, EYA1, EYA2, EYS, EZH1, EZH2, EZR, F13A1, F2RL1,
F5, F8, F8A1, F8A2, F8A3, FAAH2, FAAP24, FABP12, FABP3, FABP9, FADD, FAHD2A, FAIM, FAM106A, FAM107A, FAM110A, FAM110C, FAM111A, FAM120A, FAM131A, FAM131B, FAM135A, FAM13A, FAM149A, FAM149B1,
FAM151A, FAM153B, FAM153CP, FAM157A, FAM157B, FAM161A, FAM161B, FAM163A, FAM167A-AS1, FAM167B, FAM168A, FAM170A, FAM171A2, FAM171B, FAM174A, FAM174C, FAM180A, FAM181A-AS1, FAM184B, FAM185A, FAM186B, FAM194C, FAM204A, FAM209B, FAM20A,
FAM20B, FAM216A, FAM217B, FAM219B, FAM220A, FAM222B, FAM223A, FAM223B, FAM224A, FAM224B, FAM226A, FAM226B, FAM228A, FAM230C, FAM234A, FAM238C, FAM25BP, FAM25C, FAM25G, FAM32A, FAM43B, FAM47A, FAM47B, FAM47C, FAM47E,
FAM53A, FAM53C, FAM74A1, FAM74A3, FAM74A4, FAM78B, FAM86B1, FAM86B2, FAM86C1P, FAM86DP, FAM90A1, FAM90A10, FAM90A18, FAM90A19, FAM90A7, FAM90A8, FAM90A9, FAM99A, FAM99B, FAM9A, FANCL, FANCM, FANK1, FAP, FAR1

Set: GATA2 (human)
